nuclear type mitochondrial complex I deficiency 15
Homo sapiens, Rat Genome Database disease ontology annotations

A nuclear type mitochondrial complex I deficiency that has material basis in homozygous or compound heterozygous mutation in the NDUFAF4 gene on chromosome 6q16.1.

Identifier: DOID:0112077
Synonyms: MC1DN15; NDUFAF4-related condition
Parent terms: is a autosomal recessive disease; is a nuclear type mitochondrial complex I deficiency
Evidence codes: IAGP association of genotype and phenotype

Genes annotated directly (1):
- NDUFAF4 (NADH:ubiquinone oxidoreductase complex assembly factor 4): IAGP from ClinVar; IAGP from OMIM; IAGP from ClinVar PMID:25741868; 1 more
